Organism: Homo sapiens
Source: Harmonizome dataset GeneRIF Biological Term Annotations
Set type: biological term
Association: gene-biological term associations from literature-supported statements describing functions of genes
Measurement: association by literature curation

Genes (969):
UBC, OPRM1, GP1BA, EPO, F8, KCNB1, CCNE1, ADAMTS13, PLA2G4A, FTL, ALK, PIK3CA, SCN4A, PIK3R1, CYP19A1, IL15, SMPD2, TJP1, HNF1B, PTPA, CRELD1, EYA1, GBGT1, HPX, DFFA,
COMT, ABCA4, LRP5, TEK, PMP22, TNFSF10, INSR, MIR192, IDH1, HBA1, LAMTOR5, HBG2, CD47, PRKAR2A, DRD3, CETP, ACTR2, PRNP, MYCN, UPF2, HRH1, KIF14, H4C16, TRPV4, SPP1,
TCF3, SATB1, HMGA2, CASP6, NUCLEOLIN, SLC12A1, RASSF1, NCAM1, GCG, ATP2B1, ATG7, ABCB1, ORM1, BSG, MC4R, FPR2, ADCYAP1, ELANE, PTX3, TPTE, GBA1, CNR1, LEP, ADRB1, MMUT,
LEPR, NCOA1, SERPINA1, MAPK1, MYH1, DEFA1, SREBF2, STH, FGF23, TTN, KIF5A, CXCR2, KDM4A, APOA1, EEFSEC, F7, H3C6, RYR2, MSH2, DEK, EGFR, EZR, ERCC5, ERMAP, FOXC2,
PARK7, BRCA1, TRPM8, PDLIM5, RAD50, KRAS, LDLR, IL3, F2RL2, WT1, ILF3, FXN, COMP, PARP10, ERCC2, RUNX2, KMO, PLAT, AHI1, S100P, ATP1A1, TDG, IDO1, ORAI1, LTA,
CTSK, XRCC4, TARDBP, HLA-A, H2AZ1, CCR5, MME, IDH2, LIF, KEL, PTGDR, ACTA2, OFD1, YBX3, KIF21A, MMP1, SDHB, SLC25A4, NFKB1, LPL, GPX1, GALNT8, PPARA, EPOR, MDM2,
SLC11A1, LVRN, SH3PXD2A, EDA, ARF1, TXN, GBP1, SLC12A3, F9, STUB1, CYP3A4, PINK1, TMEM59, PRKN, CLEC4M, ROCK1, CYBA, BCL2, KEAP1, IGF1R, WNT9A, TWF1, FGG, CFH, PSEN1,
HBB, SEPTIN4, LAIR1, CBS, IFNA21, KRT8, TNNC1, BRSK2, MYH9, DIO1, AQP9, ABCC3, KCNMB1, KCNH2, PTH1R, MYO7A, MNS1, RAF1, ANGPTL4, GP1BB, ACE2, ITGAM, HDAC2, GDPD2, RHOA,
ZAP70, MIR34B, MIR145, MAGEB2, AGT, CBLC, CAV3, VLDLR, PIN1, MECP2, PDE4A, KIT, MBL2, TGFBI, CDH11, PRKACA, CSF3, PYCR1, ANGPTL6, PRTN3, SLC20A1, PPARG, CD3G, CADPS2, PLAUR,
PKD1, CTCF, FOXC1, PTEN, TSHR, BMPR2, S1PR1, RHO, LIMS2, NR3C1, TAF2, HNRNPA1, TRPV1, PPY, NPM1, CRYGS, ADAR, MTHFR, KCNK9, SNAI1, GHRL, ENAM, UBE2L6, KERA, IL33R,
MAD2L1, FASLG, SEMG1, NPHS1, FRMD7, ADAM9, ITGA2B, EPHX1, MAP2K1, TWNK, GAB2, CA2, RXRA, TLR4, ATG5, ARFGEF1, FECH, TIMP1, ADRA2C, FAS, TP63, HNRNPH1, MYP11, VPS35, HTRA1,
ANXA1, CFHR1, ADARB1, MYOC, ANKK1, ABCB5, HMGA1, KHDRBS1, HLA-B, ACTC1, LEPQTL1, PRLR, MSH6, HLA-DQB1, ICOSLG, HSPA4, SPTBN1, TTPA, ELAVL1, DEFB1, CD4, APOE, CFP, MTAP, MLH1,
GNAS, GTF2B, SIRT1, TCN2, SPARC, FGFR1, ITGB3, ITM2B, KCNIP4, TNF, KLK3, CALR, ATP5F1B, SIX1, PTPRC, NAMPT, INS, TTR, BCL2L1, PLCB1, SMPD3, CASP8, BIRC2, LIG1, POLH,
PASK, RAMP3, PCM1, MYC, LYN, CCK, RB1, KISS1R, MEP1A, KCNA3, MAOB, RETN, ARSA, FTO, ANO1, SOX10, NCF1C, PAX6, IGFBP3, TECTA, APOC1, NGFR, ADRB3, EPAS1, PFKFB2,
NME1, PTGS2, IGF1, CHRNA5, RRM1, GADD45B, PAM, HSPA1A, ANGPT1, VCP, FGF2, MUC1, CASP9, SYK, TAOK1, TFAM, BRCA2, YY1, WNK4, POLK, ECT2, ADRA2B, FCGRT, IFNGR2, SINHCAF,
MNDA, MUC2, CEBPB, HGF, NBN, SLC29A4, MIR106B, FDX2, TRAPPC2, DICER1, F2RL1, IGHE, KITLG, CD82, IGFBP6, RAPGEF3, KLK7, MC1R, RAB27A, MLH3, HPSE, SCD, LEO1, MET, BCL2L11,
VPS13B, GALNT3, MARCHF1, CDH1, FABP4, USP14, ABCC2, ADAM28, NR1I2, DRD2, GHR, SIX5, NOS3, PAX9, ABCC9, PIP4K2A, LTB4R, MYH2, ARMS2, PDHB, VWF, MPZ, CCM2, COL9A1, TERT,
TUBB, ADORA2A, ITGB2, TNNI3, IDS, SHBG, CD19, CYP1A1, CASP3, PTP4A2, ITPR1, UCP2, ANK3, APOC2, CXCL8, TGFB2, NRP1, MKNK1, KCNH5, ALB, GJB1, CLDN18, STIP1, BBC3, RBP4,
PILRA, AIRE, COL17A1, GNAI1, MS4A1, DIO2, PTGDS, PAK1, WNT7B, NOXO1, MAP2, XYLB, ERCC1, DDN, P2RX7, CDH23, PPP1R9B, PDCD1, CFL2, UPF1, CLCN3, HLA-DRA, VCAM1, AMH, SLC18A2,
SMAD7, FHL1, P2RX1, DROSHA, VDR, MIR122, NOTCH3, ERBB2, MAF, MAPT, SCN9A, SERPINC1, TWIST1, G6PD, SLCO1B3, GH1, HTR1A, GRHL2, RET, CRHR2, KARS1, NPPB, PLCE1, ESR2, CD40,
AOC3, ACE, HRAS, LNPK, DAXX, SLC12A2, CYGB, MIR423, CXCL12, CERKL, CRP, CTLA4, KLF2, NCK2, CD177, GPX4, YTHDC1, EIF4EBP1, CYP2D6, SRC, GLRX, CAMP, H2AC20, RBM10, MYO6,
BTN3A1, HSPB1, IFNA2, SLC46A1, GLDC, SLC1A1, BCKDHA, CRYAB, INSL3, TBP, ST7, VEZF1, DEFB4A, MEP1B, CYB5R3, ATP2A2, SLC26A5, ROCK2, MYH11, PYCARD, CP, MT-TI, PPP1CB, HLA-DRB1, SOD2,
CD209, GALNT12, MMP2, HSD3B2, F5, MYBPC3, PROM1, COL3A1, IL6, MIR206, NOD2, CALM1, SLC9A6, SLC40A1, PTGDR2, CNR2, CD14, SLC2A1, SRP72, PDGFRA, PABPC1, TF, EIF3A, TERC, TBXA2R,
CHRM3, NOS2, LOXHD1, REST, PRPF39, LGALS13, ITGB1, MAX, DRD4, CDKN1B, JUN, KIF11, MAD2L1BP, RELA, DPYD, TP53, ETF1, F10, PBX1, BAGE2, ACLY, BAX, IDUA, CMIP, GLRA1,
CFTR, CSK, CXCL1, MAPK3, PCA3, P2RY1, HS3ST1, MRTFA, PPP1R9A, AIF1, PDE6A, TACSTD2, IGH, ADIPOQ, MTNR1B, SLC5A1, LEMD3, PAK2, UCP3, ELP1, AR, TCF7L2, KCNIP2, ARG2, ANXA3,
PRKCI, KRT12, UGT1A9, ERCC3, XRCC5, TLR3, GCLC, TEP1, NF1, MT-ND1, CACNA1A, KCNMA1, TNNT2, ACP5, GABRE, BDNF, SMPD1, IGF2R, ELAC2, CD80, TFRC, SMN2, CDK2, PNPLA3, FOXM1,
SIRT3, MNT, SNAP23, S100A4, CACNA1S, PRKAR1A, CYCS, GTF2A1, SUDS3, AQP2, FLT1, P2RY12, IL7, MIR222, MIR21, HIF1A, HSF1, BRIP1, CXCL3, TAC1, SPAST, TET2, CLPS, SLC25A15, PTK2,
CNGB1, GATA2, CD274, ANGPT2, GJA1, PLIN1, NCF2, PPP3R1, ACACA, GLUL, SYCP3, FOXO3, VEGFA, PIK3CG, AIP, CALCA, GDI1, PROC, MCM7, AQP8, CASR, UCHL1, IFNG, CDKN2A, KHSRP,
WNK1, CARMIL1, TPM1, TGM1, AKR1C2, TNIK, PMAIP1, BSCL2, LOC344967, CRYAA, C3, SLC6A4, THBD, PTGES, FXYD1, PLN, SAMHD1, TH, TLR2, ESPL1, DYSF, JAK2, KLF5, GABRR1, GPI,
OPTN, CFHR3, KCNJ11, CNBP, NFRKB, ABCG1, GATA6, CACNA1H, ABCC1, TOP2A, NRG1, DKK3, RTN4, CD1D, ADH5, BID, ASL, ITGAL, PCSK1, GRM3, KRT9, FCER1A, HSPA5, IL2RA, CRYGD,
GRIN2B, HCRTR2, RHAG, PRL, ARL4A, GALNT13, GNAO1, CD3E, POMC, MIR221, CNN1, IRF2, LCN2, ANXA2, JMJD6, PNLIP, UROS, TAGLN, GDF5, PPP3CA, SHOC2, FBN1, PON1, IL1B, PPP1CA,
ABCG2, SULF2, SRSF6, WIPF1, CXCL13, MTM1, LIN28A, MIF, CD3D, FOXP3, ITGB8, TREM1, KRT5, GARS1, ITGA2, TLR9, SECISBP2, SULF1, HFE, F2, GATA3, HSPA1B, SLC6A2, BAK1, GSPT2,
ACTR3, KDM1A, ACO1, SMPD4, GSTA4, PAH, MGAM, PKD2, NOTCH1, CRH, MEN1, CLCNKB, TNC, PIK3CB, TCOF1, DHFR, TLK1, OGG1, AKR1C4, FMR1, GLRA3, APP, CMTM8, SERPINF1, PRDX6,
B2M, CD38, LPAR3, CTSL, ICAM1, CYLD, SERPINE1, MMP9, TPH2, SPTA1, POU5F1, CTNNB1, HMGB1, IL10, NTRK1, SLCO1B1, MIR29A, KCNJ8, SCN5A, TGFB1, HCN4, TBX1, CSF2, TCF7, AKT1,
NOG, SLC34A2, CHEK2, PROS1, PMM2, POLRMT, AGTR1, SLC9A1, PDCD6IP, CFL1, ADRB2, CYP2A6, SPRY2, NAA80, FBL, CREB1, ITGAX, SLC4A1, APOB, TNFRSF10B, AGRP, CTTN, FLT3, SULT1A1, HTR2A,
LYZ, DMD, ST14, H2AX, VAV1, RHCE, SOD1, NDP, ALPG, CTH, MAOA, TRPC3, AHSG, HPGDS, CCBE1, GDF15, HNF1A-AS1, AREG, WAS, LGALS8, WDR5, CXCR1, CYP27A1, PDK2, ANG,
CCN2, PLK1, PGF, TAS2R38, CDKN1A, ATM, GFAP, MGAT5, COL4A4, BRMS1, IRF1, ITGAV, LMNA, IL33, CALB2, ITGA5, LCAT, RAMP1, TMC1, CDC20, ADA, HLCS, BEST1, ITGA4, SRD5A3,
RAP1A, SDHA, POU1F1, HVCN1, PLA2G6, ESR1, RTN3, TNIP1, IL17A, TYRP1, PARP1, HCRTR1, RBBP4, WIF1, VHL, SERPIND1, SOX4, VIP, TPM2, GABRA1, CYP4V2, BCHE, HMX3, GDPD1, DDIT3,
F2R, STIM1, GNE, NPR3, MTCH2, TIMP3, GNB3, CYP11B1, MUC16, MGP, GJB2, DNMT3B, IL7R, HEXA, PRKCA, NOS1, NCSTN, AIFM3, SNCA

Gene list: change
